Olig2 (oligodendrocyte transcription factor 2)
Mus musculus, DoRothEA, low-confidence levels D and E

Confidence scale: A (highest, curated) to E (lowest, predicted from motifs or co-expression)

Confidence E, positive mode of regulation (848):
Pcdhb1, Zfp953, Mtus1, Igf1, Pitpnm2, Ppfibp2, Lypd5, Coa5, Ccdc91, Fam229b, Neurod6, Ablim1, Slc4a8, Cul4b, Arhgap42, Zan, Ppp2r1a, Sipa1, Slitrk1, Plppr1, Lgi4, Hoxa9, Tox2, Mef2a, Sik3,
Mt3, Cdk5r2, Elavl3, Fbxo4, Crtam, 2510002D24Rik, Sst, Adcy3, Pcdhgc3, Gabarapl1, E2f7, Homer3, Nup50l, Col6a5, Gpr19, Kdm7a, Spin2e, Zic3, Fgf11, Tm4sf19, Steap2, Etnppl, Fbf1, Dgat2l6, Spint3,
Ngb, Fam227b, Nefl, Or8h8, Rnf112, Nlrp4e, Mttp, Tnni1, Itga7, Or8g30, Rgs21, Nlrp4f, Cfap300, Snap25, Acsm1, Dad1, Atxn3, Taf7l, Mrpl9, Lemd3, Siglec15, Scrt1, Fxyd2, Ip6k2, Celf3,
Mrfap1, Sez6, Hpcal4, Phka1, Pcsk2, Map2, Nrsn2, Jup, Alkbh8, Arhgef25, Rspo1, Sars2, St8sia3, Mmd2, Shc4, Blnk, Or8d1b, St7, Crat, Nrxn3, Dhx37, Vps52, Cyb561a3, Spin4, Vstm2l,
Kifc5b, Serpina1a, Ankar, Gjb1, Or6b2b, Acaca, Cyp2d22, D130043K22Rik, Ift57, Tjp2, Fgd4, Chmp3, Gprc5c, Gzmk, Abca5, Atp1b1, Rpl3l, Helz, Nlrp4a, Rdh13, Cyp2d34, Wdpcp, Ankrd17, Maskbp3, Tmem43,
Crb3, Hira, Klhl2, Usp40, Phactr3, Il17f, Dgkk, Acad11, Traf3ip3, Melk, Cntnap4, Prl, Tbc1d1, Or8g20, Rgs7, Nln, Gabra1, Sncb, Carmil3, Klf17, Pacs1, Ccdc187, Rassf4, Ece1, Srrd,
Golgb1, Adgrb2, Frmpd2, Tbc1d2, Myo18b, Ddr1, Tagln3, Ncald, Zyg11b, Unc5d, Usp3, Fmn2, Rps18, Il18rap, Opalin, Ccdc112, Dgkd, Zfp827, Uncx, Ms4a4a, Hcst, Or8d1, Zfp536, Exph5, Setd7,
Dydc2, Or8h9, Tbx15, Vstm2b, Vwce, Cyp2d9, Tigd5, Slain1, Rgs4, Lgr5, Mief1, Pfkfb1, Tcirg1, Vsnl1, Nrep, Gabarap, Stab1, Sp110, Mlc1, Serpina1b, Mrpl19, Pfkfb3, Zfp260, Ikzf4, Rtbdn,
Tbc1d5, Rps6kc1, Ugt1a2, Clk4, Hpca, Zbtb6, Rab5if, Vrk2, Trim2, Ovch2, Cracd, Mccc1, Spg11, Guca2a, Tmem266, Mefv, Cerkl, Pclo, Ylpm1, Rsl1d1, Fes, Trmt1l, BC051142, Eif4enif1, Sapcd2,
Aldh1a2, Rbm24, Il22b, Coq5, Scn11a, Pde4c, Rnf220, Trappc6a, Adgrl3, Frg2f1, Or8h7, Hspa4l, Sphk2, Ptpn7, Pcnx4, Cacna1g, Syne2, Xiap, Slfnl1, Kif21b, Sdr9c7, Cast, Gas7, Fam162a, Nup214,
Apoa5, Tmc6, Grm4, 2410004B18Rik, Atp1a1, Has1, Serpinb11, Csf1, Epb41, Vax2, Dnajb8, Kcnj4, Snd1, Speg, Radx, Rab9, Cradd, Arsb, Nsun6, Mei1, Rps6ka2, Tada2a, Star, Septin3, Ica1l,
Atp2a3, Or8g18, Mfn1, Samsn1, Lhx2, Slc12a8, Atp6v1b2, Slc22a6, Aacs, Or8g22, Abcg8, Arhgap36, Taf7l2, Sugp1, Rin1, Gabrg1, Spty2d1, Psme4, Kdm2b, Mbnl2, Lpcat3, Slc24a5, Fgf2, Pkm, Gfap,
Ascl1, Nup93, Pkp2, Piezo2, Lrrc14, Top2b, Klk6, Tial1, Mapt, Cdc14a, Sun3, Vsig8, Serpinb10, Or6b2, Or8g28, Zfp738, Frem1, Slc23a1, Limd2, Cacng3, Mff, Abi1, Pmp2, Kif17, Klhl29,
Mansc1, Csmd3, Chd7, Atp2b2, Alas2, Arl8a, Zdhhc7, Zbtb20, Amer2, Slc45a4, Sytl4, Tecpr2, Ptprj, Rnf212b, Cfap70, Fam110a, Poln, Cyp2d26, Or8g34, Pdyn, Sfi1, Ift38, Timm29, Ogg1, Bcan,
Camkv, Sult5a1, Kcnj10, Lrch3, Lpo, Rph3a, Fgf12, Itgb1bp2, Tmem182, Sike1, Mucl3, Pacrg, Fbln5, Tmem151b, Eln, Accsl, Zfp575, Fabp6, 5730480H06Rik, Hadhb, Atp23, Trappc6b, Fut9, Cyp2d10, Emb,
Cyp2d12, Dmkn, Nfrkb, Mix23, Als2cl, Nav2, Tbc1d24, Unc50, Mnat1, Mcu, Tgif2, Adam32, Fbxl16, Gpr68, Ddx4, Ppargc1b, Ca10, Parp10, Adcy5, Or8g27, Tceanc, Pls3, Hsp90ab1, Dsg1a, Cdh2,
Zmynd8, Tnr, Ralgps1, Prr14l, C1ql3, Ptpra, Cul1, Ptpa, Stam, Or5j3, Tnn, Rangap1, Sertad4, Palmd, Krtap10-10, Htr5a, Cplx2, Bloc1s3, Atf7ip, Gjb6, Rabggtb, Ly86, Mrm1, Fgfr3, Dmrt1,
Hipk2, Fmr1, Ecm1, Atp8a1, Cr2, Cmtm6, Gfod1, Nup50, Ndst1, Sftpa1, Gpr6, Rec114, Ina, Ncoa4, Arf3, Gtf2f1, Pcgf5, Inmt, Trpc4ap, Abca1, Paqr6, Tpsg1, Fap, Tmem45a, Crebl2,
Gas2l1, Tmem235, Gsdme, Lyst, Myl7, Dpep1, Frmd5, Trip13, Scaper, Marchf11, Fbxl19, Samtor, Rxrg, Irf4, Dmd, Plekhh1, Rbbp5, Tmem132d, Chrnb4, Otc, Sgta, Ddx20, Kifc1, Or8g26, Rfx7,
Ugt1a5, Hspa8, Dpysl5, Cndp1, Cnbd2, Mdh1b, Cdyl, Micos13, Ccnd2, Fabp7, Bnip3l, Defb13, Foxg1, 2310022A10Rik, Arid4b, Dhx38, Babam2, Mmp7, Tshz2, 4930524B15Rik, Cep170, Myh15, Or7a42, Gabra5, Adgrb3,
Neurod1, Boc, Or7a38, D17H6S53E, Emilin3, Aqp4, Tex30, Serpina1e, Gad2, Gng2, Tcf12, Krtap5-2, Fzd4, Cmtm7, Ermn, Prrt3, Tmem109, Gask1b, Fam149a, Tal2, Lgals7, Mmp23, Nlrc4, Cdk2ap1, Ntf5,
Trpc3, Fam163b, Sorbs2, Setdb2, Spin2f, Slc32a1, Cfap69, Pou3f4, Gba2, Zfp457, Crtc1, Fank1, Olfm3, Mroh9, Slc26a7, Dusp9, Ntsr2, Hnf4g, H1f8, Cd6, Wdr59, Zfand2a, Plekha7, Hmgb4, Ergic1,
Krtap10-4, Ttyh1, Trex2, Lsp1, Nbea, Mapk10, Trappc13, Or8d23, Dsg1b, Tmem131, Ssty1, Dnaaf9, Ocm, Pla1a, Rptn, Kcne5, 4930503L19Rik, Msrb3, Brd9, Lcp1, Cc2d1b, Pla2g6, Dydc1, Tlr3, Ssty2,
Adad1, Atp6v0d1, Csrnp3, Polr2j, Gng13, Mical1, Pnpla5, Tbrg1, Spin2g, Cyp2d11, Ren1, Emilin1, Polg, Or8g17, Elmo2, Fezf2, Nr2e1, Zfp106, Shroom2, Slc6a13, Serpina1d, Slc1a2, Ttc21b, Abcg5, Trp53i11,
Rasgrp2, Igsf21, Stk31, Fstl5, Optc, Arhgef1, Plekhb2, Ube2o, Pla2g4f, Plcb3, Grm3, Shisa5, Zic5, Kcnq2, Def8, Spin2d, Hgd, Rrn3, Ptprf, Cd84, Or10h28, Cd3g, Smarcd2, Grb14, Dym,
Nlrc5, Or5v1, Rspo4, Or8g23, Kcnc1, Thpo, Or8g19, Kbtbd11, Ephx4, Defb30, Sigirr, Uba5, Inip, Zkscan7, Dcp2, Crkl, Eif4g3, Frey1, Zic4, Tmem260, Paqr7, Sox12, Pth, Fyn, Ncan,
Serpina1c, Dsg1c, Nlrp4b, Frmpd4, Card14, Asic1, Arpp21, Il22, Ca9, Csn3, Esr2, Mbnl3, Scamp4, Adat3, Ncdn, Mbnl1, Aasdhppt, Rapgef4, Zfp595, Actl6b, Kif5a, Plppr5, Pakap, Eri3, Pdpn,
Sycp1, Sowaha, Or7a40, Iqgap2, Fastkd2, Mc3r, Wnt4, D630023F18Rik, Leng8, Plp1, Atp13a4, Zfp36l1, Grin1, Dglucy, Utp15, Dhrs2, Mrln, Zfp189, Vdac2, Ascl4, Cacng7, Robo2, Cyp2d40, Tacc1, Bmal1,
Crh, Orc3, Kalrn, Eif3d, Elf4, Slc6a8, Tmem216, Cck, Cmklr1, Synpr, Nadsyn1, Kcng4, Bcas1, Lrrc74a, Arfgap3, Nkx2-2, Ccdc150, Olig1, Pomp, Lair1, Chd1, Fam193b, Stmn2, P4ha3, Mcmdc2,
Zdhhc22, Krt28, Stmn4, Jakmip3, Ndufs1, Sema3d, Slc25a30, Olfml2a, Eml5, Rfx1, Tg, Ctbp1, Ankrd13b, Prdm6, Efcab6, Ggact, Or8g21, Mta1, Rph3al, Fcrl6, Nxph1, Sh3kbp1, Mrpl37, Syndig1l, Slc17a6,
Gabrg2, Ikzf1, Nlrp4c, Akr1d1, Pias1, Tlk1, Mobp, Scn5a, Or7a36, Timmdc1, Plau, Mcts1, Lmo4, Nsd2, Kprp, Tfap4, Fhl5, Bcl2l2, Nfatc2ip, Hps4, Ube3b, Trmt10a, Or6b3, Trim23, Ap3d1,
Ankhd1, Mpdz, Ankmy1, Trpv6, Spocd1, Wdr27, Dtna, Dab1, Med15, Calml3, Brwd1, Urgcp, Npas3, Usp34, Gramd2a, Cacna1e, Tigd3, Thtpa, Resp18, Or8h10, Rasal3, Or8g32, Cdc42bpa, Or5v1b, Tmem45a2,
Tmem121b, Ulk3, Mras, Mbp, Parp14, Mog, Ide, Bfar, Ntrk3, Piezo1, Zfp692, Lrrn4, Trim31, Clec9a, Il24, Otud1, Pla2g4b, Upf2, Fmnl2, Actl7b, Tmprss2, Axin2, Cnpy1, Stx6, Rasa4,
Ppt1, Tcerg1l, Mlf1, Katnbl1, Vstm2a, Garin5b, Zfp280c, Srl, Ubac2, Krtap9-5, Cinp, Ythdc1, Tmem53, Trim21, Hk3, Ms4a15, Htr2c, Pfkfb4, Mpped1, Slc36a1, D930020B18Rik, Mid1, Lrrc17
